Organism: Homo sapiens
Source: Harmonizome dataset TargetScan Predicted Nonconserved microRNA Targets
Set type: microRNA
Association: target gene-microRNA associations predicted using nonconserved miRNA seed sequences
Measurement: association by computational motif search

Genes (548):
LRIT3 ENC1 PER3 WDR20 MRNIP APOOL ZNF485 ZNF268 EGF CFAP418 IL2RB IARS2 CASP6 ARHGEF12 IL17RD CILP SMIM20 BOD1 KMO MCMDC2 SMC3 PUM3 TAFA2 ZNF680 ANXA1
DYDC2 MAGI3 KIF21A H2AZ2 FOLH1B CYP2C8 MAML2 SCN9A GALNT7 RNF19A LACTB2 STX17 MAX TSPAN6 SYTL2 SP100 DESI2 ANAPC13 APOBEC1 BAG3 JKAMP IVNS1ABP CA12 PLEKHA5 VIT
SLCO3A1 GCLC GORAB POC1B TVP23A CHCHD5 PPFIA2 CADM2 AP2M1 DOK4 ECPAS RAB4A ERCC1 PRR11 ZNF93 MOB3A FMO3 THOC7 GTF2A2 GPR12 WDR37 ZBTB24 RPA4 POP5 CIP2A
ZNF215 CYP2C18 BTBD1 PLPPR4 NDFIP1 CCN3 PTTG1IP COA8 RUVBL2 KIF20B TOMM34 NTF3 LRP4 CYP2C9 GPR68 CLTRN APLF KRT20 TRIM9 PLEKHG7 SYN3 ELF5 KCTD1 GABRA4 HS3ST5
FLT3LG DYNC2LI1 TPBG GMPR2 PAQR3 HTR3A PPP1R18 LYVE1 ANKRD36B OR9Q1 RAB14 FCRLB VPS13A TRMT10A PAXIP1 PDZK1 ZNF80 ZNF343 MACIR LINC03122 KANSL1L SLC5A9 TPD52L3 GNAT1 APBB3
PSAT1 ZBTB4 INHBE SLC16A1 DNAJC5G POLR2D ECM2 RAB11A SLC37A2 RAMAC SEPTIN8 IFIT3 TESMIN DEK ARHGAP8 ERP27 EFHB GOLGA7 RIGI CALD1 RPAP3 RANBP10 CPNE3 ZNF662 GALNT4
ZNF567 PLEK PATE1 FNDC3B CCDC80 POC1B-GALNT4 SLC36A4 SRSF12 SRD5A2 DCTN4 DNAAF6 BRIP1 PPP2R2C SULF1 ZNF33B APC HSD17B2 NEBL LRRTM3 CD1A SNX6 AFF4 MTFR2 SEC31B EXPH5
MFSD1 PARP15 IL10RB DNAH14 SMAD1 SCG3 RAB12 ZNF226 DIAPH3 CDC42 PROSER1 NUDT4 OSCAR KDM5A ATP5MC3 AP5Z1 ITSN1 NDUFB2 SLC30A8 ZDHHC7 DIPK2B CHCHD2 TMEM135 CACNA2D4 YIPF5
ABCA13 APBA3 PAGR1 PTPRG ADI1 SLFN12 KIF13A RAB3GAP2 RERGL AGO1 AFF2 ZFYVE28 ARHGAP21 SIDT1 HNRNPDL MARS2 NMU CALCRL MIGA1 RASGRF2 DIO1 RNF187 PRR15 CDON GOT1
ZNF433 ZNF763 MTOR AREL1 DNAAF8 DEGS1 DEFA5 MAGEB3 EMB PPM1F CMKLR2 C17orf75 CD274 UFD1 C15orf61 MDM2 WSB1 PIAS1 LY6G5C SEPTIN6 C8orf34 CHAF1B CEP63 NEDD4L PRKD1
ZNF75D ODAPH MFHAS1 ZNF396 MCIDAS CDKL3 CREM SLC9A6 FAM174A PROC GPBP1L1 TLK1 CHSY3 KIAA1217 MKI67 CPEB1 NDUFA5 MRS2 GYS2 SLC6A6 PDGFC WDR48 ALDH1A2 ACADM IDI1
ZNF440 METRN FYN NUAK2 FOXE1 ST6GALNAC5 TRIM5 TAC4 FEM1C HEYL PEAK1 KRT82 UGGT1 DNAH11 SULT2A1 ALOX15B RNF125 ZNF491 LARS1 MOG NCOA1 TRAPPC6B ZNF148 UBXN7 PRKCH
AAK1 LINC02909 CES3 ASPH GABRG2 HECTD2 RHOQ FHIP2A ZNF576 TCAF2 TRIAP1 ACTL6A NOX4 ZBED2 NOP58 SANBR THEMIS MAP3K9 CIRSR PTCHD1 THG1L USP42 HMGN1 KIAA0513 ZHX1
OGDH THNSL1 TNPO1 GORASP1 EIF4EBP2 ADNP2 ACSS2 PPM1G NEK6 WFDC2 MAP3K1 IL23R ARL2BP SOS1 KLHL20 PGRMC1 NSUN4 MYCBP FGF19 GGA1 ZNF528 PEX11B NLE1 ZNF135 WHR1
TEX56P CDC14B FGF14 QRICH1 CA14 MYL7 YARS2 ACADSB CLCN4 RNF2 KCNIP4 ADRB3 DDOST CENPBD1P RPS6KA5 OR2L13 CABLES1 EHBP1 SUMO2 KBTBD3 FAM120A SIMC1 ZNF860 ACE2 SINHCAF
DNAJC30 NPC1 KLHDC1 MMAA SNCA ELF3 ARMC10 ZXDA MACF1 USH2A SIGLEC11 SEH1L STRIP2 ZNF568 TNFRSF19 PTER PDS5B CIAO1 AFAP1L2 BTNL3 ETV7 NEK2 MICB CELF2 CD109
RAB23 TRAF5 ALS2 P4HA1 PSRC1 C9orf78 LAP3 ARGLU1 INPP5F METTL2B MORC3 LCE1F TPM3 DIP2C PARVA FAM107A FAP CTNNBL1 PLCB4 SLAMF6 ABO CBFB NHLRC1 ST20-MTHFS ITK
LRRC8C MPHOSPH6 ARHGAP20 IGFBP5 TBCEL BPIFC TTF2 DCAF11 OGFOD1 DYRK2 ZNF563 CLLU1 CHEK2 DSCR4 PSMD7 SV2A ZNF655 USP6NL ZNF512 ROCK1 EPHA5 DCTN2 PCM1 RNF128 P2RY13
XG KCTD20 NODAL CDKN1B HGF DNM3 STAU2 TMCO5A SYNJ1 HADHA MTHFS CBX5 SYNPR NPHS1 CLMB MTCL3 GJB2 MAP3K12 TCEA3 PLA2G2D GTF2F1 NFS1 ZNF669 LMOD3 ACTG2
YIPF7 CEND1 NFASC PRRC1 SYCP2 CAPSL CNNM2 ALDH3A2 MBL2 KDM3A PLD1 HLA-DOA CUL4A PDCD4 KANK4 GATC SFXN1 KIAA0408 BRD2 TAF5L SLC5A11 BCKDHB NPR3 AASDHPPT PRSS35
MED17 WARS1 MYO16 CMTR1 C1QTNF7 C19orf12 SEMA3D PRKN TMEM106B GRPR MYOF GJB7 RETREG1 UBE2J1 GBP6 RAPH1 CPLX4 KLK11 FAM151B LRRN4 ALG3 ERMP1 RFWD3 LSMEM1 ZNF773
ATXN10 IPO8 ZNF132 FBXO22 KCNJ2 CCDC47 ACBD3 GABPB1 JHY COPA LMO7 RAB3B DCLRE1C SLC10A7 MRPL19 FAM120AOS CTCF ANKRD22 DLST PCDH8 RAB10 NUDCD1 PIP4K2C

Gene list: hsa-miR-4797-5p
Link: http://www.targetscan.org/cgi-bin/targetscan/vert_70/targetscan.cgi?mirg=hsa-miR-4797-5p
